# SETDB1 (SET domain bifurcated histone lysine methyltransferase 1) (part 3 of 5)

Organism: Homo sapiens
Source: GTRD 20.06
Method: at least one ChIP-seq meta-cluster of the factor in the promoter, -1000 to +100 bp from the transcription start site

Bound genes, continued:
RASGRF1, STRA6, SHISA5, TOP3A, CLTCL1, AQR, ENSG00000260735, AC133550.3, G6PD, FKBPL, MIR6833, SYCP1, ENSG00000229666, PENK, ZNF449, FAM131C2P, MSANTD4, RNA5SP432, RNPEP, ENSG00000267140, TCEANC2, SNORA73A, ZNF670-ZNF695, SIN3A, ADGRG6,
IFI27L1, PIWIL4-AS1, ISCA1, AC021016.3, CHD9, ENSG00000231840, AL353803.4, LCK, TMEM106C, CAPN11, PSAP, POLR3E, ENSG00000244513, H3C9P, AKAP8L, RPL21P27, DHX16, ENSG00000230695, TRAPPC4, PDK2, DIPK2A, PIEZO1P1, TCF21, MOB1A, LINC01619,
STARD7, LINC00303, LRRC52-AS1, TATDN3, MT-TC, ZNF256, HS1BP3, CNPY3, AC128687.2, ZNF470, ZNF431, ENSG00000256206, PPM1L, BAG1, RHOG, NIFK-AS1, ENSG00000166104, KANSL3, BRWD1, ABCD3, CYP20A1, RC3H2, AF129408.1, USP15, HMGB1P50,
POMT1, H2AC17, LOC101927702, NEU1, NCBP2, CCDC82, CWC15, RBL1, ERLIN1, MAU2, AP3D1, VDR, RSRC2, ENSG00000226200, ENSG00000242337, AC015911.2, GNG13, RBM27, UFC1, ARMC7, SNORD36A, PLD6, PYGM, AC078842.1, ENSG00000269547,
ENSG00000249028, SPG11, SDF4, TMEM94, NADK, BRWD3, PRR3, AL080276.2, ENSG00000214812, SEC61A1, IQCK-AS1, MAP2K6, REXO5, SMS, DEPDC5, UNK, SLC4A2, BCAT2, MIR30E, DDX39A, CORO2A, ARHGEF2, SSR2, STXBP4, ALAD,
CACFD1, ENSG00000204011, PXDN, ENSG00000256906, MED1, TJP2, CMC4, LINC02987, ENSG00000228432, CDR2, HSPA2-AS1, GARIN1B, RNU5E-1, ENSG00000237525, COL6A4P1, RPL7AP70, RASL11B, AC123912.1, XRRA1, LINC01115, TMED4, RNVU1-6, MINDY2-DT, PRMT6, POLD4,
RPS6KL1, FYN, ENSG00000283525, MIR3913-1, CBX5, ENSG00000279257, HAND2-AS1, ATP5MC1, AQP1, EPB41L5, LMNB2, FCHSD2, TOB2, ARMCX5, HNRNPUL1, HPS3, RPS19BP1, PANO1, COX8A, SYT12, VPS72, WNT2B, ENSG00000263405, TZMP1, SH3TC2-DT,
AKR1D1, RF02164, AP007216.1, LINC02404, BCL2L12, SLC25A1, UTS2B, SEC24D, ENSG00000258957, PTPRG, ETF1, CYP2R1, ENSG00000253875, KRT15, ARMCX5-GPRASP2, PARK7, TCHP, ATP5MF, STIM2-AS1, LINC01914, ENSG00000259088, ENSG00000268889, ENSG00000277563, ENSG00000223745, GRSF1,
CCNO-DT, SNX3, TFPT, ENSG00000283108, KRTDAP, BAG2, RPL27, PRKAR2A-AS1, SKP2, BICD1, EFS, IFT74, LINC01029, KIF26A, ENSG00000264970, DLGAP5, SNX9, ENSG00000227432, NVL, LINC02482, TXNDC11, SIN3B, AL358394.1, SASS6, LZTR1,
PDGFB, SH3GLB1, MAP2K1, RANBP3-DT, PITRM1, HABP4, PUM2, ENSG00000276873, RND1, AHR, ENSG00000257954, ARPC4-TTLL3, MIF, UFD1, CRNKL1, ENSG00000283265, HIP1R, WDR55, AC007405.3, CBLN3, TMEM116, BTNL12P, CFAP418, BSN, LINC01168,
RWDD3, RN7SL444P, ROBO1, AP001267.1, ENSG00000263212, NICN1, TANC1, RPL36A, RNA5SP60, FAM217B, RAP1GAP, ZNF608, COXFA4, LENG1, BTBD2, ZNF703, ENSG00000255507, ZNF443, CEP57, SNX15, FNDC10, MIR181A2HG, YIPF7, LINC02613, CNTD1,
SHBG, PCDHGA11, OTUD3, LRRIQ1, RNF19A, MCAT, PCTP, LIAT1, DHDH, CSNK1G2, LOC105370670, INTS6-AS1, NDUFB4, FANCM, EDF1, ENSG00000226465, CMTR1, SNF8, ENSG00000188460, RNASEH2A, RHCE, MRPL42, SIAH1, PEX11B, AC134772.1,
RNU6-2, RNVU1-14, ABCB9, ATXN7, ATAD2, GALC, ENSG00000256966, RPS21-DT, HMGCR, ENSG00000236018, ZNF547, GPR19, SSBP3, LAMB2, GATAD2A, AP001432.1, AC008738.5, KIF2C, ABCB10, GUK1, ATP8B3, CASC3, RTN4RL1, AL645608.8, CPNE2,
BAG6, CEP63, ENSG00000256448, ZFYVE1, BNIP3L, RNF185, ANKRD26, MMRN2, LRP8, AC016586.1, KIF5B, SYNJ1, RAB7B, WFS1, TAF11, ENSG00000279799, CYP19A1, LHX6, LAMB4, XYLT2, TMEM30A-DT, MAPKAPK5, AP1G2, PHF12, EIF2AK1,
RGS3, RGS16, USP3, OSTM1, CCDC102B, ENSG00000236349, B4GAT1-DT, PEG10, LOC100130612, FIGNL1, NPBWR2, REC8, PLXDC1, ENTPD1-AS1, TUBGCP4, LPP, CPSF7, SERBP1, MRPL48, RNF10, SFXN3, ZNF286A, SPOPL, AC073842.2, USP46,
MAST1, ZNF709, LINC01816, GEMIN8, AC020910.5, PAQR9, KTI12, NPRL2, DDX11L2, FAM99B, RUVBL1-AS1, STRADB, NUP62, NLK, ENSG00000251537, CCNE2, NECAP2, RAB39A, ENSG00000145979, EAPP, SLC6A6, CHIC2, LOC124904039, ENSG00000268107, ENSG00000236153,
RNA5SP158, ENSG00000274836, DEFB132, ACADVL, TIA1, RFFL, TTC39A, NOPCHAP1, KRIT1, DRG1, AL354892.1, BDNF, KIF16B, EMC6, DSE, NEFM, RAB8A, DPY19L4, ENSG00000120709, LOC105372107, PITPNA-AS1, GABARAPL1, RNVU1-27, ENSG00000231799, TYK2,
SMURF1, FASTKD5, SCLT1, ADGRL1-AS1, METTL13, AC010145.1, MIR4747, ENSG00000225173, LOC105377155, ZBTB47, AC009087.1, LINC02299, ENSG00000233509, ENSG00000256083, NCS1, MIR7845, IL4I1, RN7SK, SSU72P1, DEF8, TMA7B, TRG-AS1, ENSG00000270344, RAPGEF1, ENSG00000273062,
ZC3H7A, KLF10, CMTR2, SEC61B, TMEM63B, AC007283.1, ENSG00000260479, ENSG00000251298, NEMP2, ENSG00000255050, AC067930.1, ZNF790-AS1, URB1, BECN1, CCDC51, ENSG00000255093, WWC1, LOC101928053, HSPA9, MYL6, ENSG00000267764, AP000894.4, PPHLN1, OSR1, ENSG00000278966,
MIR5091, TRIM11, DNAJC25, BPGM, TOPBP1, PLEKHG5, AC090844.2, LOC101927557, ENSG00000215846, RAD18, SNX30-DT, FAM186A, MACROD1, AC044849.1, ATG9A, IFFO2, BRD2, LENG8, HPD, AC125613.1, MACF1, ENSG00000274702, PTGR1, PPARA, HIRA,
ARB2A, ZFPM2, SHMT2, C17orf113, PRPF8, IL6R-AS1, ZNF496, AC005332.1, ARK2N, ITGB3BP, PTPN23-DT, SPPL2B, TCF25, ENSG00000259577, XKR4-AS1, TMEM97, AC018552.3, MINDY3, CEMIP2, RNU6-936P, ENSG00000254170, ENSG00000273299, CNKSR3, HSPB6, TTF1,
AL392046.1, MIR6853, ENSG00000278077, ENSG00000260233, PGLS, APOBEC3D, EMP2, AC009102.1, ENSG00000232044, CDCA7L, ENSG00000203321, KRTAP10-9, COMMD8, ATOX1, MTRFR, FLRT2, MAP3K2, RPL37, CYP3A54P, OSGEPL1, ENSG00000270299, CARM1, ENSG00000225138, MIR182, LINC02762,
AL023803.3, BCL2, PBXIP1, TIPRL, ENSG00000274259, METAP2, AC093249.2, ARMC3, ZNF566, CACTIN, RANBP10, PACC1, LYN, USP42, PMM1, ENSG00000270316, ZNF417, SWAP70, ENSG00000251209, RPL31P38, NAP1L4, ENSG00000225938, TNFRSF10C, AC013565.3, ADAT2,
ENSG00000242162, PTPN2, USP22, ENSG00000169093, FCF1, LOC105371430, TRAF4, ARHGAP31, SMPDL3A, ENSG00000271857, USP36, TBC1D10A, TNKS2, ZNF441, BFSP1, NUCB1, FAM228B, GADD45A, ERCC4, ARL15, CHEK1, NDUFAF7, OR10AF1P, ENSG00000257545, LOC101926948,
GUSBP1, CALML3, RMC1, PPP2R1A, GHITM, ETV5, KLHL22, ENSG00000254780, ENSG00000261553, HADHB, SEPTIN7, SLC2A11, MRPL21, ENSG00000266364, MIR3678, ENSG00000267422, PIGH, GCK, ZNF470-DT, ENSG00000276528, UBL5, ENSG00000279962, AP003068.1, TNFRSF8, WDR47,
POGZ, WSB2, LINC02944, WASF2, ARHGAP5, KIN, HSD11B1-AS1, UQCR10, CNTNAP5, ENSG00000263013, AP000350.5, PTGR2, BACE1, RPL17-C18orf32, TEFM, AC010761.5, MPHOSPH6, AC015936.2, DYNC2I2, PXDC1, ENSG00000236514, DCBLD2, SAMMSON, CDC25C, SLC25A25,
CAAP1, RNVU1-15, ENSG00000279407, ENSG00000224988, STRN, TLR6, SCG5, SMIM10L2A, DSTNP3, YEATS2, ZNF414, SKAP2, ENSG00000270896, ZNF730, ENSG00000247317, PRPF4, ZFC3H1, IDUA, OTOP2, CPD, PPP1R14B, HEY2, AC004839.2, CFAP90, ZNF695,
AL132765.2, PELO-AS1, ENSG00000259595, UGCG, TTC28-AS1, CRYGA, YBX3, TPX2, ENSG00000279368, SLC17A7, SCAF4, EIF2A, AL121672.3, CBLN1, MIS18BP1, ENSG00000249741, HYI, ZNF302, OR2W4P, KLHDC3, BAIAP3, BMP8B, ENSG00000214067, ENSG00000235035, MIR3659HG,
LRIG2, CMC2, PELATON, ZNF500, LINC02798, ISG20L2, ECE2, WDR74, TSC22D1, LOX, SARAF, PAIP1, ENSG00000255104, LOC400622, ZNF781, ENSG00000265818, ZNF16, TP53BP2, PIRAT1, SYCP2L, ENSG00000228044, ST20, LINC02453, AC099811.5, ENSG00000268729,
ACAP3, MRPL33, NDUFAF4, LINC01460, TMEM213, PLA2G4C, RPS15, TMEM217, DHX36, SEC24C, MBD1, SF3B2, LINC00667, SVOPL, RXYLT1, MKNK2, TRIP10, MIR4672, BIRC2, MYL12B, TRMT2A, AC009126.1, EIF2AK2, AC100778.3, LL0XNC01-250H12.3,
IGLCOR22-2, TBC1D1, NUBP1, TNFRSF10A-DT, LINC02395, TEF, CD47, MICU1, COX10, DCTD, WWTR1-AS1, FBXL19-AS1, ENSG00000254842, LOC124904154, RC3H1, AKTIP, LOC100131496, STK10, BAZ1B, AC026202.3, DIO2, KYAT1, LLGL1, TTC23L, AC116021.1,
SPAG5, WDR24, ARL14EP, SLC9B1, AL121578.3, NOC3L, TTLL6, ENSG00000273432, DPH2, CCDC159, NUP153, LDLRAP1, DDX39B, SGF29, CCDC88B, HPS5, CTBP1, MIA, ZNF721, B9D2, ENSG00000227634, GCC1, LOC101927687, TTLL4, ZNF692-DT,
ENSG00000272967, SBNO1, WDPCP, CEMP1, UBAC2, LIN7B, PAQR9-AS1, CRYL1, EID2B, C12orf57, GGT7, NFKB1, ANGPTL4, ENSG00000280291, PKIG, MUS81, ZNF529, FAAP24, SVOP, FNDC1, MAP3K7CL, ZCCHC4, TNFAIP1, CDC37, EPS15,
UTP20, PCNX3, CA14, HUS1, ENSG00000281010, UBTF, ENSG00000232104, SETD9, CFAP161, CCDC91, MPZ, MIR4470, SAT2, MTHFD2L, ABI1, GNA12, TNK2, POFUT3, INTS14, LINC02202, ODAD4, MORF4L1, OLFM2, EBAG9P1, TRAPPC5,
SH2D5, LINC01972, REX1BD, HACD3, ZBTB10, SLC25A31, ENSG00000260526, TMEM53, GNAI3, THAP7, ING1, TCAIM, SNRPA1, EIF4A2, NARS1, AC131254.2, SMARCA5, PTN, SLC50A1, BRMS1, NDUFA7, EPM2A, POP4, ENSG00000244259, COQ8B,
MLYCD, IK, RN7SL477P, ELAC2, STUM, SMARCB1, LINC02525, RNF130, SUCLG1, MRPL28, SSH1, AVPR2, ENSG00000223813, CFAP43, RN7SKP161, MRPL17, ZNF550, PPOX, VPS28, ERV3-1, MRPS14, ZNF570, TRMT6, PROCA1, ENSG00000259316,
ZNF785, ENSG00000277502, ENSG00000251604, OR4K13, LRRC14, SLFN13, LDHA, UBA1, RPS7, ZNF528, SETD4, WDR76, FAM151B-DT, SERF2, ENSG00000278962, OPTN, ANKRD50, ENSG00000267022, MRFAP1L1, SLC2A6, SLC35A3, ENSG00000257718, TARDBP, EXOSC6, IMMT,
HSD3B7, ZSCAN5A, AC009686.2, ENSG00000260342, ZNF649, ENSG00000213204, PDE4C, LOC100288416, ACOT9, AC100861.2, NFIL3, GPR160, AFF4-DT, EPC1-AS1, GNG12-AS1, ENSG00000259585, AC096543.2, NANOS1, ZNF79, TTC5, USP9X, AC064836.3, ZMAT4, POU2F1, ZNF433-AS1,
ZSWIM9, ENSG00000278893, HNRNPH1, ZC2HC1C, MRPL32, SESN2, AC092265.1, CORIN, ZNF174, PHF23, TUT7, NCOA5, CHCHD7, ZNF280C, GFUS, HNRNPD, AC074044.1, ZBTB40, ACIN1, AC138466.1, AC018653.1, MIR6729, DDX41, GRB10, CSK,
APOC1, TPK1, CDC45, RRAGC, CCZ1, AC115102.1, HEMK2, CTTNBP2, AC144831.1, PRP4K, FOXL1, RNVU1-26, ENSG00000223653, LOC105371083, ISOC2, MCM5, SIDT2, EYA3, AHI1-DT, DACT3-AS1, ENSG00000223635, ZNF461, KIAA2012-AS1, NTMT1, ZNF234,
SPEG, PPP4R1, ADCY6-DT, BAZ2A, ZFP28, AL360182.2, UBA3, MFAP3, MLH3, SRGAP2C, SEC23B, HCFC1-AS1, PDE7A, RINL, AC003101.2, LRRFIP2, SLC26A5, TMEM167B, TEAD2, EEF1G, ERICH6-AS1, COA1, CEP72, WTAP, MED17,
ENSG00000260537, AOPEP, MEOX2, ENSG00000226445, ZYG11A, DLX2-DT, SNN, PHLDB1, ROBO2, ITGB1BP1, TOR1AIP2, NFKBID, PAWRP1, RAB27A, CDC16, JUND, PARS2, KU-MEL-3, UVRAG, CIB1, PIN4, HMGB3, LINC02029, HAVCR2, SLC38A6,
FEZ2, ENSG00000267383, ENSG00000269921, METTL8, MACO1, AC092608.1, RNU6-633P, LANCL2, UNC93B1, TBL1XR1, NPB, PCNX1, METTL25, RPL6P28, FANCG, LOC107984948, ENSG00000279865, PUS7, TMEM222, EIF5B, DDX39B-AS1, KBTBD3, IER5L, BTNL9, Z99572.1,
LINC01504, ZNF791, RPL17, ZCCHC8, LINC02608, MBTPS1, AL357314.1, POLR3H, CLEC11A, SNRNP27, EIF1B, CFAP299, LAMB3, HID1, VWA5A, LOC124904072, MPO, CDV3, CCDC120, MNS1, LOC105372295, KAT14, ENSG00000256100, SETD6, GPALPP1,
GPR107, MPC2, RAB11B-AS1, ENSG00000265907, TCAM1P, THG1L, CCDC59, PPP2R5C, AC126175.2, CCT5, ZNF833P, IQCE, FRS2, PPIC, EBF4, SLC9A7, UBE3D, MIR5692A2, LEPR, LINC02633, TENM4, AC004908.2, B3GNT5, HNRNPUL2-BSCL2, ENSG00000204791,
KHDRBS1, ZNF471, TTLL2, GORAB-AS1, COX7B, AC074032.1, SMG1, SEC61G, TAF6, PALM3, TMF1, ENSG00000261431, TAF1A-AS1, RBCK1, NUDC, DHRS2, TRABD, MYNN, DLEC1, ENO2, HIBCH, ENSG00000232553, GRIK1, NQO1, MFSD1,
NDUFB5P1, H2AC16, HSP90B2P, AC005840.2, SNAP29, RIOX2, PSCA, AL645608.7, ENSG00000267477, ENSG00000234629, AP001476.3, MRPS22, ENSG00000231711, TMED2, SS18, SLC47A1P1, ALKBH1, HPX, RPSAP31, ASTILCS, RAD1, ENSG00000272384, HSPE1, MAPK8IP3, AKR1A1,
ZKSCAN1, B4GALT7, TRMT10A, FOLR1, FBXO33, ABCF3, SNORD13, ENSG00000269514, EEF1A1P46, ENSG00000267299, CLPS, PCNA, PLXNC1, VAT1, ATP6V0D1-DT, KIF23-AS1, LINC03126, FLVCR1, ATP6V1B2, ULK2, SSR1P2, NCDN, ENSG00000259347, ENSG00000223508, UQCC1,
RALB, MYO15B, RBFA, MRTO4, P3H4, AC008655.2, RNU5F-1, KLC1, NOP14, FARS2, SLU7, CHCHD1, PEAR1, NDUFAF2, STT3A, FDX2, TNRC6A, ISY1, ZNF83, NUFIP1, ABCE1, IPO11, EOLA1-DT, POP1, RNF19B,
SFXN5, HMCN1, ARHGAP28, PPIL1, USF1P1, ENSG00000232412, TDP1, NEK2, AL034374.1, ANKZF1, FAM135A, ENSG00000226783, SLC25A3, NHP2, AC103925.1, RPE, EMB, ENSG00000234709, HNRNPDL, CHRNB1, MINDY1, CHORDC1, MIR1915HG, UBE2D3, HILPDA,
ZNF778-DT, LOC101927572, EXOC2, AC005740.4, FANCA, AL162391.1, PPP1R3E, RPL24P8, ANKRD40, SLC27A1, PIKFYVE, ZCCHC14, ENSG00000255329, BCL7C, ADCY9, RNU6-271P, AKAP12, PAFAH1B2, FBXO45, ENSG00000265794, MT-ND5, ZNF407-AS1, KCNS3, ANKRD18B, LINC02990,
LSM6, MT-ND1, LOC105372988, PRIM2, TKFC, ADPRS, ENSG00000280053, DACT3, CTCFL, PPP2R5A, ZNF205, WDR54, BCHE, NCBP2AS2, ZDHHC24, CPLANE1, CALCOCO1, IL7R, CCNB1IP1, F11R, UQCC5, CNNM2, MIR455, TRNT1, OSBPL11,
DEPP1, CDK11A, H2BC16P, BBS7-DT, ENSG00000243721, CCDC117, RIOK2, DNAJA2-DT, ENSG00000248993, AL672277.1, ANXA2R, NOD1, NOL6, EIF5, LINC00426, CEP41, LINC03008, RPL26P10, RNU6-1102P, KLHDC2, DTX4, LINC01399, MATN1-AS1, LINC02075, TMEM50B,
EIF4E, C5orf63, TMED8, SMAD2, RPS12P12, LINC02953, CPEB3, PTK6, LINC01852, DUSP7, RGS20, TAPBP, ENSG00000259349, RARS1, SCAMP1-AS1, STAM2, ENSG00000267375, OSBPL10, SNHG20, POU2F2, RANGAP1, ZNF799, ZNF793, ZKSCAN7, DNAJC5B,
ENSG00000283422, CCDC194, NOX5, SNORA26, RPL28, PXT1, SHKBP1, TBC1D19, ENTPD6, OGT, ENSG00000230955, ISG15, DHX30, OGDH, CUL4A, ENSG00000224467, ENSG00000279036, DPF2, DNM1, RNF122, ZNF582-DT, HPS1, SETBP1, SRBD1, ENSG00000265428,
LIPA, LOC124900557, RSBN1, INO80E, ZFAND2A, LINC02434, CCDC127, ENSG00000250961, AL683813.1, LOC102546299, SPHK1, PCAT19, MOCOS, MOAP1, PRDX4, ZFYVE16, PCED1A, AC092120.1, DDX3X, CAT, GEMIN7, ACBD5, MRFAP1L2, SLC25A43, TRIM21,
AC108136.1, SPAG7, MED24, ABCD4, DCAF16, ENSG00000279988, VPS18, EXOSC4, IRF3, NMT1, SNHG32, GTF3A, GON7, MRPS23, CHEK2, AC021785.1, THAP5, MINDY2, THUMPD3, TMEM184C, METTL2A, PITPNB, IER5, UQCRFS1-DT, CYP2S1,
MIR4481, UBE2H, FBXO22, SHC1, ENSG00000230630, TNIP2, KBTBD12, ENSG00000235121, LOC124904795, RPL7L1, ELOVL1, SLC49A4, AC090692.1, ENSG00000188185, CTDP1, ABHD17B, SCNN1A, CFAP298, ENSG00000257327, AC131212.1, LINC01970, TIMM44, PIK3R2, SP5, CYB5B,
AP005329.3, KLF11, BEGAIN, LRCH1, ENSG00000228917, DNM3, LOC100505942, LINC02139, AFG3L1P, ENSG00000246877, RITA1, MXI1, KATNBL1, ENSG00000281881, HCG18, GGH, POLR3B, TMC4, PHYHIP, OGFOD3, CHCHD6, ZNHIT2, MIR17HG, ENSG00000259157, ENSG00000282836,
AC009133.4, NGFR-AS1, USPL1, AC009309.1, FGFR4, STPG1, AC005828.4, MYG1, MAP3K12, ESS2, LIN7C, ENOPH1, RPL34P35, LSM4, EPB41L1, MRPL16, CCNYL2, TMEM267, SDHAP3, RRN3, NPIPB2, BEND4, RPL7L1P9, MIDEAS, GM2A,
LPCAT1, ZBTB14, ESX1, SRC, RRBP1, SCG3, GRIK1-AS3, POLA2, ENSG00000267144, ABL1, ENSG00000278665, AC073316.2, RN7SL449P, HCG15, NDUFS2, RANBP1, CRTAP, ZNF304, ENSG00000213160, BLCAP, KRABD2, SGSM2, LINC02982, SH3TC1, LARP1,
EFNA3, HHATL, TAOK1, AC124067.4, ENSG00000254013, INTS10, ABCD2, LRRC71, MACROH2A1, YLPM1, EEIG1, AL390860.1, STXBP5L, CHRDL1, ENSG00000228265, TANGO2, SNORD104, SBDSP1, CYFIP2, TTC21B, STPG2, TNFSF14, PIEZO1, DCAF17, BCDIN3D-AS1,
PPP4R3B, INKA2-AS1, KLHL7, ENSG00000280987, MIR3127, VPS35L, CYBRD1, LINC01128, UBALD1, TRIAP1, ENSG00000250938, ATL1, ACOT6, ENSG00000279322, ENSG00000267475, PXMP4, DHX35, SMU1, NOL12, TSHR, ENSG00000272192, CDKL5, MYOF, LINC01902, KLHL26,
HTR5A, HIVEP3, ISY1-RAB43, NUP188, CEACAM7, BIRC7, CPEB1, NORAD, DNAJC24, ITPR2, ATP8B1, AC012676.3, ATP6V0E1, FAM43A, ADCK1, BAZ1A-AS1, ENSG00000213189, CLASRP, ENSG00000280097, CDC14A, SNHG21, NAA38, ZNF549, S100A4, RNU2-4P,
FBXL18, LOC100421751, KBTBD4, ZNF408, CERS6, AL020994.1, FBXL14, SMARCD1, SAMHD1, LIMS2, AC133552.5, MIR7153, RNASEH2C, YTHDF2, ARL6IP1, MED22, ENSG00000231770, SREBF2, ENSG00000260877, STK32A, MYH3, CEP85L, ELP6, FHL2, MICALL2,
ADAM22, POLR1E, AFG3L2, SLC44A2, DHX33, PRELID2, IFT74-AS1, PKM, ENSG00000279809, C2orf72, AL031123.2, NSMCE1-DT, AP002439.1, MRPL30, SERINC3, ETV2, ZNF717, TIMM50, MINPP1, LOC102723324, AF129075.2, CTH, INPP5A, SMARCA2, RAP2A,
USP20, FHIP2B, ZNF264, FXYD5, IMPA1, CTSZ, UBP1, ENSG00000263627, MIR3686, SQLE-DT, POLR3C, ATL3, YKT6, CCDC13-AS1, PPFIA4, AC024651.2, C2orf76, SPATA24, AC068768.1, ENSG00000279901, GSX2, CTNNA1, HADH, MPHOSPH9, GNG12,
ENSG00000177173, METTL14, PCDHGB6, PLCL1, FP325332.1, KRT18P55, CCND3P2, ENSG00000224110, B3GNT4, WDCP, ZNRF3-AS1, ITGB1-DT, ASNSD1, ENSG00000266865, GBX2, ZBTB41, RNF145, ZNF850, ACAD9, AC009505.1, DIABLO, DYSF, THAP9, AP003396.3, ADCY6,
RPA1, UFM1, THAP1, AC092746.1, TIMM13, MILR1, AL162171.1, MIR4638, ENSG00000235663, ARHGEF1, DIRC3, AC090826.2, ENSG00000215146, VAMP2, MAP9, STK3, NPTX1, IL6R, RNU5A-1, EZH1, LOC124903931, MIR1258, NR1H2, CHRM3, LRRC74B,
ENSG00000224786, SLC6A12, SCLY, TOMM40L, PITPNC1, CCDC112, GATM, SEC31A, LOC105370941, CKS2, CENPM, KRABD3, ENSG00000278999, DRC9, MGME1, PER3, MYH9, LOC124901619, HOMER1, ENSG00000258082, IFRD2, FAM133B, TRIO, LDHC, FBN3,
GSAP, ILDR1, MTFP1, ZNF684, UBE2V1, SLC12A2, OS9, ARHGEF39, ENSG00000237674, NUP62CL, POLE2, SAAL1, PCDHGA2, ENSG00000256377, SLC35A5, RPL21, STX5-DT, AC015712.4, ENSG00000275437, RAD21-AS1, ABLIM2, PEX26, PFDN5, TTC23, AC006213.2,
LIMK2, CADM2, SH3GL3, RPS16, ZNF24, MARCHF5, ENSG00000224043, UBE2D4, DYNLL2, SOCS2, IQCK, FMC1, IPO4, CDK4, PKIB, LOC124904669, ENSG00000260430, MRE11, IFT56, AC005304.1, HSPB1, PCGF6, TMEM219, VWA8, UMPS,
BRCA2, PURB, LBR, APLF, STX7, POLR1H, ENSG00000250129, SAT1-DT, CAPZA1, AC010997.3, BCKDHB, CWC27, STAU2, AP1M2, ZNF283, ENSG00000268744, CYSTM1, ALKBH8, SLC71A3P, ENSG00000283064, EPM2AIP1, CEP20, NTNG2, CEP97, TNIK,
ENSG00000282381, FAM171A2, ZNF573, AL358472.4, ZNHIT1, ZNF599, WNK2, MAPKAPK5-AS1, CREBZF, ENSG00000268230, NCEH1, STYXL1, THNSL1, CFDP1, SRRT, NDUFA2, AC004882.2, DENND4C, MAP3K3, HAUS7, ENSG00000167807, ENSG00000267002, LINC02985, MAN1B1-DT, AP001429.1,
ENSG00000269546, ERMARD, ENSG00000224505, LINC01767, ENSG00000217027, HSD52, UQCRB, UBE2D2, PDGFA, EHD3, AC018358.1, AP2B1, AL031595.2, TGFB3, NKTR, Metazoa_SRP, BLZF1, CRIP2, ENSG00000188086, SUZ12, DNAAF3, MYCBP, EPS8L2, EDNRB, MTHFD1L,
TNXB, COQ8A, H2AZ2, ZC3H15, ECE1, LINC01447, PRORP, NRAV, ACTL8, RTL8B, CC2D2B, ZNF749, HSF4, RPL23AP79, ENSG00000226745, GCC2, SUPT7L, ENSG00000267552, ENSG00000228141, SPPL3, NPAT, PRXL2B, GPR157, VLDLR, SCOC,
CHD2, LINC01144, RNF216, MIEF2, NARF, GSTM2, DIDO1, RNA5SP21, LCP1, GRM7, SNORD25, NT5C3B, PIGX, ST6GALNAC2, CNOT9, PRCP, MARK4, BZW1, UCP2, FARS2-AS2, ATG12, CHUK, ENSG00000275386, ENSG00000232118, L1CAM,
CSNK1G1, KDM4D, ATP6V1C1, UBXN11, CSAG4, TRAPPC9, ENSG00000251535, AC084116.1, AC011389.2, MARS1, PPIEL, XPNPEP3, ENSG00000261356, ENSG00000233456, RNF123, PLPBP, AC020765.2, ENSG00000234494, ENSG00000248925, CSRNP2, POLRMT, S1PR1, LOC101928295, LINC01285, PTPN23,
IFNGR2, VPS13B-DT, DDX60L, ENSG00000255121, SOD1, LINC02753, C1QBP, AC092336.1, KRI1, ENSG00000228933, BDH1, AMD1, RN7SL346P, PYROXD1, AP001160.2, APOL3, LOC105377134, OSTC, S100PBP, MORC2-AS1, PDCD6, AC048341.2, BAHCC1, DBF4, UBAC1,
AC114956.3, ADAMTS10, WFDC3, DNAJC3-DT, TMED9, PSMD1, RALGPS1, TP53I13, RPL10A, COPE, SLC2A4RG, ENSG00000267179, NT5DC1, RNU6-1337P, MT-TE, PUS10, ZNF326, PPIG, ASF1A, SERPINA5, ADAM9, RAB4B, RABGEF1, PARP1, ENSG00000124593,
DNASE2, NOL10, AL133232.1, PPP6R3, ZNF217, CA5BP1, COBLL1, ZFR, LOC124906343, BDP1, SKIDA1, C2orf69, CCT4, SNX7, TTC33, RRAGC-DT, GVQW3, TBX18, ELAVL1, FAM89B, MID1, CDC27, WASHC5, CIP2A, BCAR3,
FBXO2, MTAP, ZNF432, ENSG00000237753, BUD13-DT, MPP2, RCAN3, CPAP, WDR5B, LAMB1, PURG, FAAH, STAT3, MRPL55, RNU4-15P, SASH1, PRKD3-DT, C10orf67, AC242426.2, RFC2, SNAPC1, ZNF488, MED29, ZNF267, LOC107985532,
BTBD3, RUNDC1, RELL1, GOLIM4, PELI1, PCBP2, RNA5SP66, MDP1, PIERCE1, PIN1-DT, SNX14, TM4SF19-AS1, MTIF3, ENSG00000272617, ST6GALNAC6, IDH1, FBXL13, FTSJ1, BSDC1, ACAT2, YWHAH, ADSL, TTC4, ENSG00000255054, SOBP,
ISLR2, METRNL, LOC101927661, FAM161B, AC137630.4, BEND3, ENSG00000283176, ENSG00000283321, ERVE-5, ENSG00000266251, GATC, ENSG00000248884, ENSG00000273015, EWSR1, ZNF133, ENSG00000215154, FANCB, AC004233.3, QPCT, NLRP14, TRMT11, ENSG00000224647, AC025283.2, SLC7A5, ACTR3B,
SLC28A3-AS1, RAB11A, ANKRD33BP1, ATP5F1D, CEP85, NDUFS8, ITK, SPNS2, ZNF587B, SCAND3, WAC, FLYWCH1, TPGS2, GNPDA1, KCTD7, RN7SL778P, ZNF829, MISFA, CAMKMT, ENSG00000211674, ENSG00000219294, AGBL5-AS1, DLX4, ENSG00000216331, PLAAT1,
C2, AUTS2, MCCC1, AC079336.4, NELFE, FUT4, AP3S2, PDPR, SIRT5, HSPB2, ENSG00000232603, ZBTB35, ADAMTS17, ALG1, NXT1, SELENOH, ENSG00000272677, LMBRD1, ZNF26, LOC105369167, RNU6-1055P, ECSIT, AGTPBP1, HDHD3, LINC02716,
ENSG00000244036, PLPP1, AC004233.1, PKN2, LYPD6B, H2BC9, WASHC4, MIR4665, SLC68A1, AC109322.1, UTP23, SNCA, WWP1-AS1, ZNF141, B9D1, ITCH, ZNRF3, ENSG00000260493, CABP7, C1orf146, ZNF568, STK32B, HMGB3P22, SAXO1, GLI1,
RPS10-NUDT3, OLA1, PIGP, ENSG00000249572, USP54, SETD3, TSNAX, ENSG00000233352, TSKU-AS1, SUGT1-DT, RNF138, MIR3158-1, ENSG00000270673, PACRG-AS2, NGDN, SDHAF4, KRT7, PROSER3, PGM1, DTWD2, RPH3AL, FAM117A, EGR1, AL133467.2, HEATR1,
IRX5, ENSG00000263963, CCM2, ABR, BCL3, PTRH2, ORMDL3, ZNF398, STT3B, APBB3, ZBTB32, LRRC8B, CYSRT1, TM2D2, CDC6, KLHDC4, ENSG00000250264, SORD, TTC8, PLEKHG2, CASKIN2, CCSAP, ENSG00000213713, AL355075.4, TMED10,
CEP57L1, ARHGEF6, TMEM182, ADGRB3, KDM5C, SETD1B, AC078883.2, DFFB, FCHO2, B4GALT3, IQANK1, RNU6-409P, CR1, ENSG00000267398, FGFR1, CARHSP1, NDUFV1, CLU, C18orf54, AC068724.1, SDCCAG8, TRMT44, R3HCC1, ENSG00000280132, EEFSEC,
ENSG00000283142, STAT1, MMP16, ENSG00000259854, SLC10A3, DERL1, DSCR8, OAZ3, TAF12, FABP5P3, RTKN, ENSG00000253823, GCNT2, MPHOSPH10, INO80B, UTRN, CHKB-CPT1B, ZNF780A, EXT1, GPATCH2L, ZNF598, ENSG00000267676, G3BP1, SELENOF, SMAP2,
BRK1, CDPF1, SERINC2, CFAP58-DT, GHDC, PLB1, EXD3, FAM91A1, SEPTIN7-DT, ZNF584, AC000035.1, ASNS, ENSG00000236380, ENSG00000246263, TYW1B, ENSG00000270876, HEXA-AS1, SNRPD3, PLA2G6, ATP1B1, SLC39A11, ENSG00000234844, SENP7, ADGRF3, RPL29,
FBRS, DYNLRB1, C6orf141, HAS2, CFB, HLCS, ERCC6, EXOSC1, EIF3F, PSMC1, PLPPR2, MMP15, MTFR1, ZIC5, HOTAIRM1, CGRRF1, AL360270.3, AC104534.1, FNBP1, CIMIP2C, EVL, SPTAN1, LINC02443, TIMP1, PCED1B,
KXD1, TSPO, ARHGAP21, OXSM, PIK3CD, ENSG00000267751, LINC01518, TPM2, CFAP20, WDR4, ATP6V1D, ZNF250, RESP18, N4BP1, RAB26, ARIH1, RIBC1, HDAC7, NINL, CLMN, SPACA1, UBE2B, ENSG00000275294, U2SURP-AS1, PTENP1,
FAM169BP, SLC66A1, COL22A1, CTCF, ENSG00000252211, SAXO6, RPLP1, TEX10, METRN, CLEC16A, ENSG00000259179, TMEM218, ENSG00000260352, BIN3, ENSG00000255198, CPSF4L, ENSG00000283143, TUBG2, XPO1, ENSG00000227036, KPNA5, TTC7A, SENP3, AC145285.3, DANCR,
LRRC37A5P, PPM1G, LINC03109, KCNG1, ENSG00000226193, TANK, HEATR5A, MIR548AL, DYNLRB2, OR10H4, CPXM1, C9, MYO19, TNFRSF1A, ENSG00000277444, MTMR14, TMEM105, BRPF1, TRIM24, PTCH2, LRRC51, APOBEC3C, AC139887.3, VARS1, RPIA,
MFN2, PKHD1L1, PNPT1, ZFAND3-DT, ENSG00000228065, ENSG00000251249, MIR7151, NDUFV2-AS1, AC104129.1, AHCYL2, PAGR1, ZNF440, AC018362.1, AC010654.1, C6orf136, BEND6, STX8, ENSG00000276089, GRK6, GINS4, STOM, B3GALT9, SRP68, AL645941.3, FARP1,
PPP6R1, FAM124B, OR9G1, MIR6893, AC011466.1, MIR4734, CDC42EP5, DEF6, SDE2, CALM3, AKT3, ZNF572, RBAK, AC073314.1, SGCB, PPP1R42, TJP1, NUP205, LGALS1, ZNF629, SORBS2, AURKA, A1BG, MIR4316, ACACA,
TMEM35B, SCIN, UBA6-DT, CNP, COX18, YAE1-DT, MEF2A, TMEM230, AL096869.3, ZMYM2, TBXA2R, ENSG00000283201, METTL22, RNU6-450P, CINP, ENSG00000229862, SRSF2, DDX6, HMGN3, LOC105370947, EVA1B, BRD3OS, AC244517.11, SIRT7, ENSG00000233720,
AKAP1, RBM33-DT, RHBDD3, CTNND1, RCC1L, DNAJC11, LOC124902629, SLC35A1, RNVU1-2, AC002310.4, ZBTB43, CDH3, SLC25A32, ZNF558, ZNF790, MIDN, ANKRD13D, ENSG00000280162, PSMD7-DT, ZNF76, AP000347.2, CCAR2, NOP35P1, ZNF385D, SFXN2,
SNHG12, UBAP2L, BMPR2, PEX10, BRF2, RPL36AP20, CCNI, C7orf25, TNFRSF9, ZNF571, NF2, EMD, HSPA13, ENSG00000280265, GRAP2, DCP1A, XAB2, XRN2, ENSG00000213778, MAFF, PSMC4, LRR1, LRPAP1, KLB, ESYT3,
GABARAPL2, STK35, ENSG00000272086, LINC01587, CPOX, PLRG1, NMD3, PRRX2, PPFIBP2, ENSG00000283577, NKIRAS1, SIGMAR1, ENSG00000105793, NUP85, CAVIN3, DUSP19, ARFGEF2, CD109, RAB14, ZNF483, CNTN5, ZNF81, BET1L, DDX1, ENSG00000239969,
NAA30, ARHGDIA, SMG8, ZNF213, RBM14-RBM4, ENSG00000224078, SLC61A1, ENSG00000212127, SLC7A11, LENG9, MSC-AS1, GRK3, GFM2, TEX30, DKKL1, ZNF557, ENSG00000237669, AC005920.1, ZNF543, LHFPL2, ENSG00000278020, AL353708.1, ZSCAN12, FAM89A, PRC1,
KIAA2012, NPHP3, PENK-AS1, HOXC10, ZHX1, TLCD1, XPO5, ASB8, TMCC1, ENSG00000229036, CCDC85B, AC100830.2, TEX14, ORC1, KEAP1, FEM1B, PWWP2A, DGAT1, MLPH, TRMT13, ENSG00000267001, SLC37A2, AL355803.1, IPO13, SEC22B,
ENSG00000229539, OST4, TSHZ2, SLC25A53, DNAJC2, CYB5A, ZC3H7B, CPT2, MEMO1, TTC14, SNX10, MTRR, CBR3-AS1, BCS1L, SYNPO, SH3BP1, TPI1, OSGIN2, OSBP2, RNU1-22P, DLC1, HIPK1, TKTL1, PLXND1, RRM2B,
ZNHIT3, ENSG00000258457, CFTR, ENSG00000261761, ENSG00000198211, ZNF865, ZNF85, MED10, EEF1E1, IL17RC, OAT, PRSS30P, ENSG00000266575, SNHG10, SLC12A4, MIR4273, EIF2AK3-DT, LCMT2, ZNF235, ENSG00000271099, FHAD1, ATOSA, STK4, AL392172.1, GLUD1P3,
ZNF284, BRCA1, CR559946.2, HMGB1P35, MICB, NTRK1, ENSG00000240429, SEMA5A, CADM1, LINC00886, NOL8, TSLIG3C, FAM221B, VPS33A, KCNC4, CSNK2A1, CUX1, WDR27, TAFA2, DEFB122, MAFB, RNF149, HROB, PTGES2, NUP210L,
ZNF792, BICD2, HSD17B12, MGA, RNF216P1, ITGA5, AC020659.2, SYDE1, BCO2, PRELID3A, LINC01018, ENSG00000227755, CLPTM1, SENP2, METTL9, FUNDC2, TCF19, CD2BP2, SYF2P2, AC008543.5, RB1CC1, PI4KB, ENSG00000261423, CDK17, SLC35A2,
DHX40, SCRN2, ECH1, ENSG00000224063, MROH8, MCEE, AP5M1, CEPT1, UBXN1, ABT1, MCCC2, MTDHP1, MIMT1, LOC105274304, GABRB3, SLC35E3, MED15, SMARCAD1, DAXX, WDR86, SLC25A4, ENSG00000250039, ZNF492, RUBCN, ZNF280D,
NUP214, HAGH, ENSG00000159216, MANBA, ENSG00000261071, SVIP, RGS14, ENSG00000236617, ENSG00000226856, THADA, SEMA3B, SLC16A1, CBX8, DPY19L2, CZIB, SLC19A2, SYAP1, EIF3J, LOC730338, MRPL34, SOX6, APOO, CAPG, TRIT1, ZNF84-DT,
ENSG00000274903, NPL, AC022098.4, EIF4ENIF1, MMADHC, SCAPER, MON1B, ENSG00000266256, USP51, ENSG00000264300, EMC3, KDM5A, MT-TW, NPHP4, LINC00839, MTPN, ENSG00000228782, AMZ2, PCM1, APMAP, ENSG00000247199, TGIF1, JAKMIP1, FHDC1, LIN37,
FAM76B, ENSG00000253242, RAB2B, SYT11, LOC105373888, TATDN1, DYNC1LI2-DT, SERPINB9, CAP1P2, SYNPO2L, UBE2C, AL157414.2, RPL30P3, URGCP, BIVM, ENSG00000224616, ASGR1, P2RX4, PPP1R18, MRPS31, MPLKIP, FLVCR2, F8, ENSG00000281359, DRG2,
MPDZ, NIBAN2, ENSG00000279609, KIF18A, ZNF140, ACTR1A, DPAGT1, AC016738.1, C14orf39, PCDHGA5, SH3BP4, SPRYD7, MIR5695, FZD2, LRRC43, LRIG1, ENSG00000273217, HLX, MAFG-AS1, ZMPSTE24, GCN1, LINC01968, BTF3, WASF1, ENSG00000254732,
GMNN, POLG, PRDM10-DT, CRELD1, TSEN15, CLIC4, XTBD1, ZNF134, TOMM40, RNA5SP283, HGH1, LLPH-DT, MARS2, ONECUT1, TATDN2, ENSG00000213046, HNRNPM, EAF2, KHSRP, SLC39A3, ENSG00000281311, LINC02226, RMDN3, L3MBTL1, LINC00869
